# larval Malpighian tubule tip cell

Organism: Drosophila melanogaster
Source: Alliance of Genome Resources curated wild-type expression

Tip cell of the embryonic/larval Malpighian tubule.

Genes expressed here (1):
- ase (asense): (embryonic stage 16, in situ reporter) PMID:24229645; (embryonic stage 13, in situ reporter) PMID:24229645; 2 more

Identifier: FBbt:00001905
Synonyms: embryonic/larval Malpighian tubule tip cell
Parent terms: is a embryonic/larval specialized Malpighian tubule cell; is a Malpighian tubule tip cell
